Gene list: TG(24:0/22:5(4Z,7Z,10Z,13Z,16Z)/22:5(4Z,7Z,10Z,13Z,16Z))
Species: Homo sapiens
Database: Harmonizome dataset HMDB Metabolites of Enzymes
Link: http://www.hmdb.ca/metabolites/HMDB47549
Set type: metabolite
Association: protein-metabolite associations by manual literature curation
Measurement: association by literature curation

Genes (34):
- CETP (cholesteryl ester transfer protein)
- PNPLA4 (patatin like domain 4, phospholipase and triacylglycerol lipase)
- LIPE (lipase E, hormone sensitive type)
- CPT1B (carnitine palmitoyltransferase 1B)
- APOA1 (apolipoprotein A1)
- MGLL (monoglyceride lipase)
- APOC3 (apolipoprotein C3)
- LPL (lipoprotein lipase)
- P4HB (prolyl 4-hydroxylase subunit beta)
- MOGAT3 (monoacylglycerol O-acyltransferase 3)
- SLC27A1 (solute carrier family 27 member 1)
- DGAT2 (diacylglycerol O-acyltransferase 2)
- APOB (apolipoprotein B)
- CEL (carboxyl ester lipase)
- APOA5 (apolipoprotein A5)
- LIPG (lipase G, endothelial type)
- CPT2 (carnitine palmitoyltransferase 2)
- APOE (apolipoprotein E)
- PLB1 (phospholipase B1)
- PNPLA3 (patatin like domain 3, 1-acylglycerol-3-phosphate O-acyltransferase)
- CES1 (carboxylesterase 1)
- MOGAT1 (monoacylglycerol O-acyltransferase 1)
- MOGAT2 (monoacylglycerol O-acyltransferase 2)
- PNLIP (pancreatic lipase)
- CPT1A (carnitine palmitoyltransferase 1A)
- DGAT1 (diacylglycerol O-acyltransferase 1)
- CD36 (CD36 molecule (CD36 blood group))
- LIPA (lipase A, lysosomal acid type)
- LIPF (lipase F, gastric type)
- MTTP (microsomal triglyceride transfer protein)
- PNLIPRP1 (pancreatic lipase related protein 1)
- PNLIPRP2 (pancreatic lipase related protein 2 (gene/pseudogene))
- LIPC (lipase C, hepatic type)
- APOA4 (apolipoprotein A4)
